PI3Kδ-IN-1
Homo sapiens, Probes & Drugs

Targets (5):
- PIK3CD (phosphatidylinositol-4,5-bisphosphate 3-kinase catalytic subunit delta): inhibitor; biochemical pActivity 8.77; cellular pActivity 7.46
- CLK4 (CDC like kinase 4): biochemical pActivity 6.16
- PIK3CG (phosphatidylinositol-4,5-bisphosphate 3-kinase catalytic subunit gamma): inhibitor; biochemical pActivity 6.77
- PIK3CA (phosphatidylinositol-4,5-bisphosphate 3-kinase catalytic subunit alpha): inhibitor; biochemical pActivity 5.92
- MKNK1 (MAPK interacting serine/threonine kinase 1): biochemical pActivity 7.18
